neurotransmitter receptor transport, endosome to postsynaptic membrane
Rattus norvegicus, Gene Ontology annotations

The directed movement of neurotransmitter receptor from the postsynaptic endosome to the postsynaptic membrane in transport vesicles.

Identifier: GO:0098887
Parent terms: is a neurotransmitter receptor transport to postsynaptic membrane; is a neurotransmitter receptor transport, endosome to plasma membrane
Aspect: biological process
Evidence codes: IBA biological aspect of ancestor; IDA direct assay; IEA electronic annotation; IMP mutant phenotype; ISO sequence orthology

Genes annotated directly (11):
- Vps35 (VPS35 retromer complex component): involved in, IEA; ISO
- Grip2 (glutamate receptor interacting protein 2): involved in, IBA; ISO
- Grip1 (glutamate receptor interacting protein 1): involved in, IBA; ISO
- Scrib (scribble planar cell polarity protein): involved in, IDA (occurs in glutamatergic synapse; occurs in hippocampal formation) PMID:25310985; IMP (occurs in glutamatergic synapse; occurs in hippocampal formation) PMID:25310985
- Lrrc1 (leucine rich repeat containing 1): involved in, IBA
- Erbin (erbb2 interacting protein): involved in, IBA
- Lrrc7 (leucine rich repeat containing 7): involved in, IBA
- Rab8a (RAB8A, member RAS oncogene family): involved in, IDA (occurs in glutamatergic synapse; occurs in hippocampal formation) PMID:18045925; IMP (occurs in glutamatergic synapse; occurs in hippocampal formation) PMID:18045925
- Vamp4 (vesicle-associated membrane protein 4): involved in, IDA (occurs in glutamatergic synapse; occurs in hippocampal formation) PMID:34496238; IMP (occurs in glutamatergic synapse; occurs in hippocampal formation) PMID:34496238
- Nsg1 (neuronal vesicle trafficking associated 1): involved in, IEA; ISO
- Rab11a (RAB11a, member RAS oncogene family): involved in, IDA (occurs in Schaffer collateral - CA1 synapse) PMID:18045925; IDA (occurs in glutamatergic synapse; occurs in hippocampal formation) PMID:18045925; IMP (occurs in Schaffer collateral - CA1 synapse) PMID:18045925; IMP (occurs in glutamatergic synapse; occurs in hippocampal formation) PMID:18045925; 1 more
